MP_OPISTHOTONUS
Mus musculus, MSigDB 2026.2.Mm, Mammalian Phenotype Ontology

a form of tetanic spasm in which the head, neck and spine are bent backward and the body is bowed forward

Exact source: MP:0002880

Members (5):
Myo5a, Lama2, Itpr1, Hgs, Kcnq1
